teniposide pharmacodynamics pathway
Homo sapiens, Rat Genome Database Pathway Ontology annotations

The pathway of teniposide-target interactions and of the biochemical or physiological responses to drug. The drug is used in the treatment of certain cancers and its mode of action is believed to be inhibition of DNA synthesis. Genetic variations can cause differences in the response of the organism to the drug.

Identifier: PW:0002267
Parent terms: is a teniposide drug pathway
Evidence codes: EXP inferred from experiment

Genes annotated directly: EXP from SMPDB (4):
CYP3A4 CYP3A5 MPO TOP2A
